# regulation of branch elongation involved in ureteric bud branching

Organism: Rattus norvegicus
Source: Gene Ontology annotations
Aspect: biological process
Evidence codes: IEA electronic annotation; ISO sequence orthology

Any process that modulates the frequency, rate or extent of branch elongation involved in ureteric bud branching, the growth of a branch of the ureteric bud along its axis.

Genes annotated directly (3):
- Hnf1b (HNF1 homeobox B): acts upstream of or within, ISO
- Six1 (SIX homeobox 1): involved in, IEA; ISO
- Six4 (SIX homeobox 4): involved in, ISO

Identifier: GO:0072095
Parent terms: is a regulation of developmental growth
Regulates: regulates branch elongation involved in ureteric bud branching
